Organism: Homo sapiens
Source: Probes & Drugs

Targets (13):
- HPGD (15-hydroxyprostaglandin dehydrogenase): biochemical pActivity 4.85
- SKA: biochemical pActivity 5.03
- IMPA1 (inositol monophosphatase 1): biochemical pActivity 5.05
- LMNA (lamin A/C): biochemical pActivity 6.35
- HSD17B10 (hydroxysteroid 17-beta dehydrogenase 10): biochemical pActivity 4.6
- ALDH1A1 (aldehyde dehydrogenase 1 family member A1): biochemical pActivity 4.55
- MAPT (microtubule associated protein tau): biochemical pActivity 4.7
- KMT2A (lysine methyltransferase 2A): biochemical pActivity 4.45
- MEN1 (menin 1): biochemical pActivity 4.45
- AMPC: biochemical pActivity 5.35
- TSHR (thyroid stimulating hormone receptor): biochemical pActivity 4.8
- HTT (huntingtin): biochemical pActivity 4.45
- FTL (ferritin light chain): biochemical pActivity 4.9

Compound: WAY-632042
